Organism: Homo sapiens
Source: Probes & Drugs

Targets (5):
- MMP1 (matrix metallopeptidase 1): biochemical pActivity 5.89
- MMP13 (matrix metallopeptidase 13): biochemical pActivity 9.15
- MMP2 (matrix metallopeptidase 2): biochemical pActivity 9.1
- MMP3 (matrix metallopeptidase 3): biochemical pActivity 7.8
- MMP7 (matrix metallopeptidase 7): biochemical pActivity 5.41

Compound: PD008007
